Organism: Mus musculus
Source: Alliance of Genome Resources disease annotations
Evidence codes: IEA electronic annotation

Associated genes (5):
- Cfb (complement factor B): marker via orthology, IEA based on CFB (Hsa)
- C3 (complement component 3): marker via orthology, IEA based on C3 (Hsa)
- Ptafr (platelet-activating factor receptor): marker via orthology, IEA based on Ptafr (Rno)
- Mmp2 (matrix metallopeptidase 2): implicated via orthology, IEA based on Mmp2 (Rno)
- Plg (plasminogen): implicated via orthology, IEA based on PLG (Hsa)

Further genes annotated to more specific terms (46):
- Ccl11 (C-C motif chemokine ligand 11)
- Ccl12 (C-C motif chemokine ligand 12)
- Ccl5 (C-C motif chemokine ligand 5)
- Ccl7 (C-C motif chemokine ligand 7)
- Ccr5 (C-C motif chemokine receptor 5)
- Col1a1 (collagen, type I, alpha 1)
- Fas (Fas cell surface death receptor)
- H2-D1 (histocompatibility 2, D region locus 1)
- H2-K1 (histocompatibility 2, K1, K region)
- H2-L (histocompatibility 2, D region locus L)
- H2-M10.1 (histocompatibility 2, M region locus 10.1)
- H2-M10.2 (histocompatibility 2, M region locus 10.2)
- H2-M10.4 (histocompatibility 2, M region locus 10.4)
- H2-M2 (histocompatibility 2, M region locus 2)
- H2-M3 (histocompatibility 2, M region locus 3)
- H2-Q1 (histocompatibility 2, Q region locus 1)
- H2-Q10 (histocompatibility 2, Q region locus 10)
- H2-Q2 (histocompatibility 2, Q region locus 2)
- H2-Q4 (histocompatibility 2, Q region locus 4)
- H2-Q6 (histocompatibility 2, Q region locus 6)
- H2-Q7 (histocompatibility 2, Q region locus 7)
- H2-Q8 (histocompatibility 2, Q region locus 8)
- H2-T23 (histocompatibility 2, T region locus 23)
- Icam1 (intercellular adhesion molecule 1)
- Ifng (interferon gamma)
- Il10 (interleukin 10)
- Il13 (interleukin 13)
- Il17a (interleukin 17A)
- Il1rn (interleukin 1 receptor antagonist)
- Il4ra (interleukin 4 receptor, alpha)
- Il6 (interleukin 6)
- Irf1 (interferon regulatory factor 1)
- Lamp2 (lysosomal-associated membrane protein 2)
- Lck (lck proto-oncogene, Src family tyrosine kinase)
- Maml1 (mastermind like transcriptional coactivator 1)
- Muc1 (mucin 1, transmembrane)
- Muc16 (mucin 16)
- Muc2 (mucin 2)
- Muc4 (mucin 4)
- Muc5ac (mucin 5, subtypes A and C, tracheobronchial/gastric)
- Pla2g2a (phospholipase A2, group IIA (platelets, synovial fluid))
- Tlr2 (toll-like receptor 2)
- Tlr4 (toll-like receptor 4)
- Tlr9 (toll-like receptor 9)
- Tnc (tenascin C)
- Tnf (tumor necrosis factor)

Disease: conjunctivitis
A conjunctival disease characterized by an inflammation of the conjunctiva, the outermost layer of the eye and the inner surface of the eyelids.
Identifier: DOID:6195
Synonyms: conjunctivitides
Parent terms: is a conjunctival disease
Child terms with annotated genes: plasminogen deficiency type I (1); chronic conjunctivitis (21); keratoconjunctivitis (7); bacterial conjunctivitis (20)
